# positive regulation of chromosome separation

Organism: Sus scrofa
Source: Gene Ontology annotations
Aspect: biological process
Evidence codes: IEA electronic annotation

Any process that activates or increases the frequency, rate or extent of chromosome separation.

Genes annotated directly: involved in, IEA (5):
NCAPG2, NUMA1, PLSCR1, SMC2, SMC4

Further genes annotated to more specific terms (14):
MAD2L1BP, CDC16, MAPK15, NSMCE2, RB1, SKA3, UBE2C, ANAPC11, ANAPC5, CUL3, CDC23, PLK1, SKA1, ANAPC7

Identifier: GO:1905820
Synonyms: up regulation of chromosome separation; up-regulation of chromosome separation; upregulation of chromosome separation
Parent terms: is a positive regulation of cell cycle process; is a regulation of chromosome separation
Regulates: positively regulates chromosome separation
Child terms with annotated genes: positive regulation of mitotic sister chromatid separation (13); positive regulation of meiotic chromosome separation (1)
